# kidney calculi

Organism: Homo sapiens
Source: Harmonizome dataset GAD Gene-Disease Associations
Set type: disease
Association: gene-disease associations curated from genetic association studies
Measurement: genetic association by data aggregation from genome-wide association and other genetic association studies

Genes (11):
- AMBP (alpha-1-microglobulin/bikunin precursor)
- S100A12 (S100 calcium binding protein A12)
- CLDN14 (claudin 14)
- UMOD (uromodulin)
- F2 (coagulation factor II, thrombin)
- S100A9 (S100 calcium binding protein A9)
- S100A8 (S100 calcium binding protein A8)
- VDR (vitamin D receptor)
- TFF1 (trefoil factor 1)
- SPP1 (secreted phosphoprotein 1)
- CASR (calcium sensing receptor)
